Organism: Danio rerio
Source: Gene Ontology annotations
Aspect: biological process
Evidence codes: IBA biological aspect of ancestor; ISS sequence or structural similarity

Genes annotated directly (4):
- bnip4 (BCL2 interacting protein 4): involved in, IBA
- dnm1l (dynamin 1L): involved in, IBA
- atg3 (autophagy related 3): involved in, ISS
- bnip3 (BCL2 interacting protein 3): involved in, IBA

GO term: mitochondrial fragmentation involved in apoptotic process
The change in the morphology of the mitochondria in an apoptotic cell from a highly branched network to a fragmented vesicular form.
Identifier: GO:0043653
Parent terms: is a apoptotic mitochondrial changes
